Disease: Magnesium measurement
Species: Homo sapiens
Database: DisGeNET, all sources
UMLS: C0373675
Class: Laboratory Procedure

Score 0.1 to 0.3 (7):
MECOM MUC1 SHROOM3 TRIM46 TRPM6 LUZP2 HOXD-AS2
